Organism: Sus scrofa
Source: Gene Ontology annotations
Aspect: biological process
Evidence codes: IBA biological aspect of ancestor; IDA direct assay; IEA electronic annotation; ISS sequence or structural similarity

Genes annotated directly (3):
- LPL (lipoprotein lipase): involved in, IBA; IEA; ISS
- PNLIPRP2 (pancreatic lipase related protein 2): involved in, IDA PMID:23770034; IBA; IEA
- PNPLA3 (patatin like phospholipase domain containing 3): involved in, IEA; IBA

Genes annotated directly: involved in, IEA (4):
- APOA5 (apolipoprotein A5)
- FABP4 (fatty acid binding protein 4)
- GPIHBP1 (glycosylphosphatidylinositol anchored high density lipoprotein binding protein 1)
- MGLL (monoglyceride lipase)

Genes annotated directly: involved in, IBA; IEA (4):
APOC3, PNPLA2, LIPC, LIPE

Genes annotated directly: involved in, IBA (6):
LIPG PNLIP PNLIPRP1 PNLIPRP3 PNPLA1 PNPLA4

GO term: triglyceride catabolic process
The chemical reactions and pathways resulting in the breakdown of a triglyceride, any triester of glycerol.
Identifier: GO:0019433
Synonyms: triacylglycerol catabolic process; triacylglycerol catabolism; triglyceride breakdown; triglyceride catabolism; triglyceride degradation
Parent terms: is a triglyceride metabolic process; is a acylglycerol catabolic process
